Organism: Candidozyma auris
Source: Gene Ontology annotations
Aspect: biological process
Evidence codes: IEA electronic annotation

Genes annotated directly (2):
- B9J08_002431: acts upstream of or within, IEA
- B9J08_002455: acts upstream of or within, IEA

Further genes annotated to more specific terms (9):
B9J08_002337, B9J08_002996, B9J08_003243, B9J08_003335, B9J08_004068, B9J08_004240, B9J08_004371, B9J08_004392, B9J08_004948

GO term: endosome transport via multivesicular body sorting pathway
The directed movement of substances from endosomes to lysosomes or vacuoles by a pathway in which molecules are sorted into multivesicular bodies, which then fuse with the target compartment.
Identifier: GO:0032509
Synonyms: endosome transport via MVB sorting pathway
Parent terms: is a endosomal transport; is a multivesicular body sorting pathway
Child terms with annotated genes: late endosome to vacuole transport via multivesicular body sorting pathway (11)
